membrane repolarization
Homo sapiens, Harmonizome dataset GO Biological Process Annotations 2023

The process in which ions are transported across a membrane such that the membrane potential changes in the repolarizing direction, toward the resting potential. For example, the repolarization during an action potential is in the direction from the positive membrane potential towards the negative resting potential. (Gene Ontology, GO_0086009)

Link: http://amigo.geneontology.org/amigo/term/GO_0086009
Set type: biological process
Association: gene-biological process associations from curated gene annotations
Measurement: association by literature curation

Genes (19):
ATP1A1, ATP1A2, ATP1B1, ATP1B2, ATP1B3, KCND3, KCNE1, KCNE2, KCNE3, KCNE4, KCNE5, KCNH2, KCNH6, KCNH7, KCNIP2, KCNJ2, KCNQ1, LOC102723475, SLC24A4
